GO term: succinate-CoA ligase (GDP-forming) activity
Species: Xenopus tropicalis
Database: Gene Ontology annotations
Description: Catalysis of the reaction: GTP + succinate + CoA = GDP + succinyl-CoA + phosphate.
Identifier: GO:0004776
Parent terms: is a succinate-CoA ligase activity
Aspect: molecular function
Evidence codes: IBA biological aspect of ancestor; IEA electronic annotation

Genes annotated directly (2):
- suclg1 (succinate-CoA ligase, alpha subunit): enables, IEA; IBA
- suclg2 (succinate-CoA ligase, GDP-forming, beta subunit): enables, IEA; IBA
